Organism: Homo sapiens
Source: GeneSigDB
Tissue: Lymphoma
Study organism: Human
Platform: affy_HG-Focus
Source paper: PMID 17917972, Table31

Genes (48):
GATA3, PRKD3, BCL3, SLC2A3, S100A10, MAF, LPP, OPN3, TSPAN13, CYP1B1, CRTAP, ACVR1, MXI1, VWA5A, LEF1, RGS2, DUSP3, OAT, NRN1, NFIL3, PTGER4, SVIL, CTSB, SULT1A4, NDFIP1,
HEBP1, ATP2B4, JAK1, HPCAL1, GNPDA1, PPP3CA, FOXO3, CDKN1C, MYOF, RRAS, STK39, SGPL1, CXCL10, SERPINB6, ZEB2, CREG1, FEZ2, CD63, NOTCH2, SERPINB1, ITK, BCL11A, ZBTB18

Signature: Lymphoma_Birgersdotter07_49genes
Table III. 49 Genes increased in both cell lines and tumors
